GO term: S-methylmethionine metabolic process
Species: Mus musculus
Database: Gene Ontology annotations
Description: The chemical reactions and pathways involving S-methyl-methionine (SMM). SMM can be converted to methionine by donating a methyl group to homocysteine, and concurrent operation of this reaction and that mediated by MMT sets up the SMM cycle.
Identifier: GO:0033477
Synonyms: S-methylmethionine metabolism
Parent terms: is a modified amino acid metabolic process; is a sulfur compound metabolic process
Child terms with annotated genes: S-methylmethionine cycle (1)
Aspect: biological process
Evidence codes: IEA electronic annotation; ISO sequence orthology

Genes annotated directly (1):
- Bhmt2 (betaine-homocysteine methyltransferase 2): involved in, IEA; ISO

Further genes annotated to more specific terms (1):
- Ahcy (S-adenosylhomocysteine hydrolase)
